Organism: Xenopus tropicalis
Source: Gene Ontology annotations
Aspect: molecular function
Evidence codes: IBA biological aspect of ancestor

Genes annotated directly (1):
- tacr1: enables, IBA

GO term: substance P receptor activity
Combining with substance P, the peptide Arg-Pro-Lys-Pro-Gln-Gln-Phe-Phe-Gly-Leu-Met, to initiate a change in cell activity.
Identifier: GO:0016496
Parent terms: is a tachykinin receptor activity
